# collagen metabolic process (GO:0032963)

Organism: Mus musculus
Source: miEAA, GO Annotations mature

microRNAs (1):
mmu-miR-21a-5p
